Organism: Danio rerio
Source: Gene Ontology annotations
Aspect: molecular function
Evidence codes: IBA biological aspect of ancestor; IEA electronic annotation

Genes annotated directly (3):
- cndp1: enables, IBA
- cndp2: enables, IEA; IBA
- dpep1: enables, IEA; IBA

Genes annotated directly: enables, IEA (4):
- scrn3 (secernin 3)
- dpep2
- si:dkey-69o16.5 (si:dkey-69o16.5)
- scrn2 (secernin 2)

Further genes annotated to more specific terms (1):
nr1h3

GO term: dipeptidase activity
Catalysis of the hydrolysis of a dipeptide.
Identifier: GO:0016805
Parent terms: is a exopeptidase activity
Child terms with annotated genes: metallodipeptidase activity (3); proline dipeptidase activity (1)
